sulfite export across plasma membrane
Mus musculus, Gene Ontology annotations

The directed movement of sulfite from inside of a cell, across the plasma membrane and into the extracellular region.

Identifier: GO:0160244
Synonyms: sulfite efflux
Parent terms: is a sulfite transmembrane transport; is a export across plasma membrane; part of detoxification of sulfite
Aspect: biological process
Evidence codes: IBA biological aspect of ancestor; IDA direct assay

Genes annotated directly (2):
- Abcg2 (ATP binding cassette subfamily G member 2 (Junior blood group)): acts upstream of or within, IDA (has input indoxyl sulfate) PMID:30042379 | involved in, IBA
- Abcg3 (ATP binding cassette subfamily G member 3): involved in, IBA
